# ZNF202 (zinc finger protein 202)

Organism: Homo sapiens
Source: ChEA3, ARCHS4 co-expression library
Content: the 300 genes whose expression follows the factor's most closely across public RNA-seq samples

Co-expressed genes (300):
TMPRSS11F SEPHS1 RCC2 G3BP1 PHC1 TRIM71 VRTN SDHCP1 CDC25A DNMT3B PAICS JARID2 ILF3 L1TD1 USP44 IPO5 SERBP1 LIN28A DDX21 SLC16A1 POLR3G RBM12 ANAPC1 TERF1 HNRNPA1
CRIPTO NPM1 XRCC5 MSH2 SFPQ SMARCC1 MDN1 TSR1 HNRNPAB CHAF1A FZD7 ELOCP4 NMTRS-TGA3-1 IGHD1-1 IGHD1-14 IGHD1-20 IGHD1-26 IGHD1-7 IGHD1OR15-1A IGHD1OR15-1B IGHD2-21 IGHD4-11 IGHD4-17 IGHD4-23 IGHD4-4
IGHD4OR15-4A IGHD4OR15-4B IGHD5-12 IGHD5-18 IGHD5-24 IGHD5-5 IGHD5OR15-5A IGHD5OR15-5B IGHD6-13 IGHD6-19 IGHD6-25 IGHD6-6 IGHD7-27 IGHVIII-22-2 TRBD1 TRDD1 TRDD2 TRDD3 TRIM60P10Y KRTAP5-14P NOLC1 FUS IGHD3OR15-3A IGHD3OR15-3B ELOCP13
TSPY21P SRSF1 YWHAEP2 MCM3 XPO1 C13orf42 TSPY16P MTND3P3 SINHCAF LMNB1 ELOCP9 NUP153 NDC1 DHX9 IGHD2OR15-2A IGHD2OR15-2B HNRNPD ZSCAN10 KPNB1 CDY8P BUB1B LARS1 CAD HNRNPA2B1 SSRP1
PODXL SLC7A3 ERCC6L NASP LARP1 MTND3P20 TRIM28 HNRNPF HNRNPU CNMD HHLA1 HSPD1 SYNCRIP PPRC1 PRMT1 DAZAP1 CYP2S1 RBPMS2 ELOCP10 ELOCP34 IGKV2D-36 SUPT16H IGF2BP1 PDCD11 RAN
RRAS2 PCNA GTF3C4 PARP1 SALL2 CSE1L RRP1B GCN1 KDM1A HNRNPM BRCA2 VN1R37P CRIPTOP1 WDHD1 IGF2BP3 CBX2 NUP205 HSPA8 IPO7 URB2 TICRR NOP9 GEMIN5 BRK1P2 ZFP42
HSP90AB1 USP9YP24 QSER1 LRPPRC XPO5 TENT5B GPC4 MSH6 HNRNPA3 EIF3A HNRNPC TUBB ZBTB39 NLN BEND3 EEF1A1 TIMELESS U2AF2 PA2G4 CEBPZ PIWIL4 JPT2 ABHD12B PPP1CC RCC1
ZNF281 ELOCP17 CTPS1 TARS1 OR11H3P MCM5 CLDN6 IGHVII-67-1 TMPO UBE2V1P7 CECR2 IARS1 APEX1 NUDT21 DPPA4 CNOT1 HNRNPK TCF3 LRRK1 HNRNPL BUB1 EPHA1 DHX15 CDC6 UNG
SAE1 UBTF LMNB2 TACC3 RBMY2UP RBM15B PES1 CDCA5 HEATR1 NAT10 HASPIN MAT2A POU5F1 CD24 SALL4 ARHGAP11A EIF4B AHCY NPM3 SETD5 CPSF7 MCM4 U2SURP IPO4 MED14
CCT4 RPL4 PSIP1 SEMA6A PRKDC AGPAT5 EIF3C MYBBP1A HUWE1 UBR5 USP7 APELA G3BP2 NOL6 HMGA1 CHD4 DTL HELLS KIF15 HMMR FANCI CCNA2 ORC1 WDR5 MTHFD2
ENTR1 CCT6A ICE1 UTP3 TEAD2 PRMT5 CEACAMP6 JADE1 SPAG5 MTREX NCAPD2 NSD1 SET DSCC1 DLGAP5 E2F3 HMGB3 KHDRBS1 SLC7A1 DDX42 ABHD17AP7 TXLNG NCAPH ANP32A BEND4
RPSA PPP1R8 YBX1 NFE2L3 DHX37 SF3B3 ARID3B DDX11 CHERP TPX2 XRCC6 USO1 SLC38A1 CCT3 ABCE1 LRRN1 SMYD5 STIP1 DHFR TRA2B TNPO3 ESRP1 SRRT DDX18 INCENP
